Organism: Caenorhabditis elegans
Source: WormEnrichr library Coexpression Predicted GO Biological Process 2018
Set type: genes predicted for the term from their co-expression with genes already linked to it

Genes (199):
aagr-1, aagr-2, aat-4, aat-6, abce-1, abhd-3.2, abt-4, AC3.5, acl-7, acly-1, acox-1.2, acox-1.4, acox-1.5, acs-1, act-5, adt-2, ahcy-1, alp-1, aman-3, amt-4, apy-1, asb-2, asg-2, asp-1, asp-2,
asp-3, asp-5, atad-3, B0303.11, bas-1, bcat-1, bckd-1B, bli-3, C01B10.3, C14H10.3, C18B2.5, C26B9.5, C31H5.6, C38H2.2, C45E5.1, catp-7, cept-1, cnnm-2, copb-1, copg-1, coq-1, cpr-4, cpr-5, cpz-2, csq-1,
ctsa-1.1, ctsa-2, ctsa-3.1, cyp-33C9, cyp-35A2, daf-22, dhcr-24, dhs-28, dpy-5, dpy-8, dpyd-1, drd-1, ech-5, ech-7, eelo-2, elo-1, elo-2, elo-3, elo-5, elo-6, erm-1, ets-4, F09E5.3, F32H5.1, F35C8.5,
F56F10.1, fat-2, fat-4, fat-6, fbl-1, fbp-1, fce-1, fozi-1, fshr-1, gale-1, gas-1, gba-1, gba-4, gcp-2.1, gcy-12, glna-1, gly-4, gly-5, gon-1, got-1.2, gpd-2, grd-5, gsnl-1, gta-1, haao-1,
haf-4, haf-9, him-4, hpd-1, hphd-1, hxk-2, hyl-2, inx-16, itr-1, K02F3.2, K12H4.7, kat-1, kcc-1, klf-1, kynu-1, ldp-1, let-754, lev-11, lipl-5, lon-3, lon-8, ltah-1.2, lys-1, mans-2, men-1,
mlc-1, mppa-1, mrp-3, mxl-3, nas-37, nduf-9, ndus-8, nep-2, nhx-2, nhx-8, nkb-3, nspg-6, nstp-2, nuo-5, oatr-1, pah-1, pbo-4, pcp-1, pcp-2, pcp-3, pcp-4, pde-6, pept-1, pgm-1, pgp-3,
pmt-1, pmt-2, pod-2, prdh-1, R07E3.1, R09F10.1, R102.4, rhr-1, sdha-1, sec-23, slc-36.2, smp-2, snf-3, spl-1, sptl-1, sqt-1, sqt-2, srdh-1, srf-3, strt-10, T04B8.5, T16G12.1, T25B9.9, tag-123, tdo-2,
tmem-135, tnt-2, tpi-1, trak-1, unc-27, vha-12, vha-16, vha-20, vha-4, vha-5, vha-6, W03D8.8, wars-1, Y16B4A.2, Y32F6A.4, Y32F6B.1, Y38F2AR.12, Y41D4A.4, Y47G6A.19, Y7A5A.1, ZC434.9, zip-3, zipt-13, zipt-2.1

Set: sphingolipid metabolic process (GO:0006665)
